Genu varum
Homo sapiens, DisGeNET, all sources

UMLS: C0544755
Class: Finding

Score 0.1 to 0.3 (60):
ACTA1, ACAN, ALPL, NKX3-2, CFL2, CLCN5, COL2A1, COL9A1, COL9A2, COL9A3, COL10A1, COMP, CYP27B1, DMP1, EHHADH, FGFR3, FGFR2, GHR, HPGD, IHH, KIF22, MATN3, MMP9, MMP13, MTAP,
NEB, TONSL, DDR2, ORC1, ENPP1, PHEX, RMRP, SHOX, SLCO2A1, TPM2, VDR, CDC45, CCN6, PAPSS2, TRIP11, RBM8A, APC2, KLHL41, CRTAP, ORC6, TCTN3, SETD2, RAB23, DYM, UFSP2,
LMOD3, XYLT1, NSD1, DDRGK1, EFL1, C12orf57, CYP2R1, CANT1, SLC34A3, PTCHD1-AS
